Organism: Homo sapiens
Source: Probes & Drugs

Targets (11):
- SRTA: cellular pActivity 4.44
- FXYD2 (FXYD domain containing ion transport regulator 2): biochemical pActivity 5.52
- ATP1B1 (ATPase Na+/K+ transporting subunit beta 1): biochemical pActivity 5.52
- ATP1A3 (ATPase Na+/K+ transporting subunit alpha 3): biochemical pActivity 5.52
- ATP1A4 (ATPase Na+/K+ transporting subunit alpha 4): biochemical pActivity 5.52
- ATP1A2 (ATPase Na+/K+ transporting subunit alpha 2): biochemical pActivity 5.52
- ATP1B2 (ATPase Na+/K+ transporting subunit beta 2): biochemical pActivity 5.52
- ICL1: biochemical pActivity 4.44
- ATP1A1 (ATPase Na+/K+ transporting subunit alpha 1): biochemical pActivity 5.52
- ALOX15 (arachidonate 15-lipoxygenase): biochemical pActivity 6.05
- ATP1B3 (ATPase Na+/K+ transporting subunit beta 3): biochemical pActivity 5.52

Compound: HALISULFATE 1
